Organism: Mus musculus
Source: CellMarker 2.0
Tissue: Bone marrow
Condition: normal

Marker genes (4):
- Bst2 (bone marrow stromal cell antigen 2): review (PMID 31402908)
- Ly6c1 (lymphocyte antigen 6 family member C1): review (PMID 31402908)
- Ptprc (protein tyrosine phosphatase receptor type C): reported as B220; review (PMID 31402908)
- Siglech (sialic acid binding Ig-like lectin H): reported as Siglec-H; experiment (PMID 33264626)

Cell type: Plasmacytoid dendritic cell(pDC), Bone marrow
Cell Ontology: CL:0000784
Papers: Tuning the Tumor Myeloid Microenvironment to Fight Cancer. Frontiers in immunology 2019 (PMID 31402908) | Multi-modal Single-Cell Analysis Reveals Brain Immune Landscape Plasticity during Aging and Gut Microbiota Dysbiosis. Cell reports 2020 (PMID 33264626)
